THERAPEUTIC GONADOTROPIN
Homo sapiens, DGIdb

Targets (7):
- AMH (anti-Mullerian hormone): NCI
- PIK3CG (phosphatidylinositol-4,5-bisphosphate 3-kinase catalytic subunit gamma): NCI
- BDNF (brain derived neurotrophic factor): NCI
- S100A10 (S100 calcium binding protein A10): NCI
- MAPK10 (mitogen-activated protein kinase 10): NCI
- MDH2 (malate dehydrogenase 2): NCI
- SERPINB3 (serpin family B member 3): NCI
